# MAP4K1 human kinase ARCHS4 coexpression

Organism: Homo sapiens
Source: Enrichr library ARCHS4 Kinases Coexp
Set type: genes whose expression correlates most with the named gene across public RNA-seq samples
Resource: http://amp.pharm.mssm.edu/archs4

Genes (299):
ABCA7, AC241585.1, ACAP1, ADAM8, ADCY7, ADGRE5, AKAP17A, AKNA, ALOX5, AP1G2, APBB1IP, ARHGAP25, ARHGAP27, ARHGAP30, ARHGAP4, ARHGAP45, ARHGAP9, ARHGDIB, ARHGEF1, ARRB2, ATP2A3, BLK, BLNK, BTF3P11, BTG1,
BTK, BTLA, BTN3A1, BTN3A3, C11orf21, CARD11, CARMIL2, CASP8, CCDC69, CCDC88B, CCDC88C, CCM2, CCND3, CD19, CD22, CD28, CD300A, CD37, CD3E, CD48, CD5, CD52, CD53, CD6, CD7,
CD74, CD79A, CDC42SE1, CIITA, CLASRP, CLEC17A, CLEC2D, CORO1A, CORO7, COTL1, CRTC2, CSK, CTB-133G6.1, CTD-2207O23.3, CXCR4, CXCR5, CYBA, CYBC1, CYTH1, CYTH4, CYTIP, DEF6, DENND1C, DENND4B, DOCK2,
DOCK8, DOK3, DPEP2, EML3, ETS1, EVI2B, EVL, FAM53B, FAM78A, FCER2, FCHSD1, FCMR, FCRL1, FCRLA, FERMT3, FGD2, FGD3, FLI1, FMNL1, FNBP1, GMFG, GMIP, GPR15, GPSM3, GRAP,
GRAPL, GRB2, GRK2, GRK6, GSDMD, GSTK1, GVINP1, HCLS1, HDAC10, HLA-A, HLA-B, HLA-C, HLA-DMA, HLA-DMB, HLA-DOA, HLA-DOB, HLA-DPA1, HLA-DPB1, HLA-DQB1, HLA-DRB1, HLA-DRB3, HLA-E, HSH2D, HVCN1, ICAM3,
IGHD, IGHM, IKZF1, IKZF3, IL10RA, IL12RB1, IL16, IL21R, IL2RB, IL2RG, IL4R, INPP5D, IRF5, IRF8, IRF9, ISG20, ITGA4, ITGAL, ITGB2, ITK, JAK3, JUNB, KCNAB2, KLF13, KLF2,
LAPTM5, LAT, LAT2, LCK, LCP1, LCP2, LGALS9, LIMD2, LIME1, LINGO3, LPXN, LRCH4, LSP1, LY75, LYN, MAP4K2, MEF2B, MFNG, MKNK2, MLLT6, MOB3A, MS4A1, MYO1G, NAPSB, NBEAL2,
NCF1, NCF1C, NCKAP1L, NFATC1, NIBAN3, NLRC3, NLRC5, NLRP1, NMD3P1, NOP53, NRROS, NUP210, P2RX5, P2RY10, PACS1, PARP10, PARVG, PAX5, PBXIP1, PGGHG, PIK3CD, PIK3IP1, PIM2, PLCB2, PLEKHA2,
PPP1R16B, PPP6R1, PRKD2, PRMT2IP, PSD4, PSMB10, PSMB9, PSTPIP1, PTK2B, PTPN22, PTPN6, PTPRC, PTPRCAP, PVRIG, RAB4B, RAC2, RASAL3, RASGRP2, RASSF5, RCSD1, RFTN1, RGS14, RGS19, RHOH, RIN3,
RIPOR2, RNASET2, RNF166, RP11-1094M14.8, RP11-330H6.5, RP11-564A8.8, RPS2P46, RPS6KA1, RUNX3, S1PR4, SASH3, SCIMP, SELL, SELPLG, SEMA4D, SEPTIN1, SEPTIN6, SH2B2, SH2D3C, SH3BP1, SH3KBP1, SHKBP1, SIDT1, SIPA1, SMAP2,
SNX20, SP110, SP140, SPIB, SPN, STAT6, STK10, STK4, STX16-NPEPL1, STXBP2, SUN2, SYK, SYNE3, SYTL1, SYVN1, TAP1, TBC1D10C, TCF7, TEPSIN, TFEB, TGFB1, THEMIS2, TLR10, TMC6, TMC8,
TMEM131L, TNFRSF13B, TNFRSF13C, TNFRSF14, TNFRSF8, TRABD, TRADD, TRAF3IP3, TRIM68, TYK2, UBA7, UCP2, UNC13D, UNC93B1, VAV1, VPREB3, WAS, WDFY4, WIPF1, WWP2, XXBAC-BPG246D15.9, ZAP70, ZBTB32, ZNF276
